Organism: Homo sapiens
Source: Harmonizome dataset InterPro Predicted Protein Domain Annotations
Set type: protein domain
Association: protein-protein domain associations by sequence similarity to domain signatures
Measurement: association by computational motif search

Genes (9):
- PDGFB (platelet derived growth factor subunit B)
- VEGFC (vascular endothelial growth factor C)
- VEGFD (vascular endothelial growth factor D)
- PGF (placental growth factor)
- PDGFC (platelet derived growth factor C)
- VEGFB (vascular endothelial growth factor B)
- PDGFA (platelet derived growth factor subunit A)
- PDGFD (platelet derived growth factor D)
- VEGFA (vascular endothelial growth factor A)

Gene list: PDGF/VEGF domain
Link: https://www.ebi.ac.uk/interpro/entry/IPR000072
